Organism: Gallus gallus
Source: Gene Ontology annotations
Aspect: cellular component
Evidence codes: IBA biological aspect of ancestor; IDA direct assay; IEA electronic annotation

Genes annotated directly (4):
- FN1 (fibronectin 1): located in, IDA (part of epiblast (generic); part of ventral trunk; part of dorsal trunk) PMID:7014292
- VIT (vitrin): is active in, IBA | located in, IEA
- KAZALD1 (Kazal type serine peptidase inhibitor domain 1): is active in, IBA | located in, IEA
- COL14A1 (collagen type XIV alpha 1 chain): is active in, IBA

Genes annotated directly: located in, IEA (9):
- E1C5R1
- VWC2 (von Willebrand factor C domain containing 2)
- VWA1 (von Willebrand factor A domain containing 1)
- TNC (tenascin C)
- EGFLAM (EGF like, fibronectin type III and laminin G domains)
- HAPLN2 (hyaluronan and proteoglycan link protein 2)
- ECM2
- COL16A1 (collagen type XVI alpha 1 chain)
- COL12A1 (collagen type XII alpha 1 chain)

Further genes annotated to more specific terms (56):
A0A8V0Y7C6, A0A8V1AHK9, CCN3, CHADL, COL10A1, COL1A1, COL1A2, COL20A1, COL2A1, COL3A1, COL5A1, COL5A2, COL6A1, COL9A1, COL9A2, COL9A3, CYR61, ELN, EMILIN2, EMILIN3, EPYC, FBLN2, FBLN5, FBN1, FBN2,
FBN3, HAPLN1, HAPLN4, HSPG2, IMPG1, IMPG2, LOC416696, LTBP1, LTBP2, MATN1, MATN2, MATN3, MATN4, MFAP1, MFAP2, MFAP5, MMRN1, NID1, OGN, OMD, OPTC, SPOCK1, SPOCK2, SPOCK3, TGFBI,
THBS1, THBS2, THSD4, TNN, TNR, WISP1

GO term: interstitial matrix
A type of extracellular matrix found in interstitial connective tissue, characterized by the presence of fibronectins, proteoglycans, and types I, III, V, VI, VII and XII collagens.
Identifier: GO:0005614
Parent terms: is a extracellular matrix
Child terms with annotated genes: gel phase of interstitial matrix (13); solid phase of interstitial matrix (45)
